Organism: Danio rerio
Source: Alliance of Genome Resources disease annotations
Evidence codes: IEA electronic annotation

Associated genes (1):
- trim32 (tripartite motif containing 32): implicated via orthology, IEA based on TRIM32 (Hsa)

Disease: Bardet-Biedl syndrome 11
A Bardet-Biedl syndrome that has material basis in mutation in the TRIM32 gene on chromosome 9q33.
Identifier: DOID:0110133
Synonyms: BBS11
Parent terms: is a Bardet-Biedl syndrome
